Organism: Drosophila melanogaster
Source: Gene Ontology annotations
Aspect: biological process
Evidence codes: IBA biological aspect of ancestor; IMP mutant phenotype

Genes annotated directly (3):
- sktl (skittles): involved in, IMP (happens during regulation of wound healing, spreading of epidermal cells) PMID:31704968
- bsk (basket): involved in, IMP (regulates transport of sktl) PMID:31704968
- parvin (parvin): involved in, IBA

GO term: establishment or maintenance of cell polarity regulating cell shape
Any cellular process that results in the specification, formation or maintenance of a polarized intracellular organization or cell growth patterns that regulate the shape of a cell.
Identifier: GO:0071963
Parent terms: is a establishment or maintenance of cell polarity; is a regulation of cell shape
